Set: Human papillomavirus 120 putative E1 protein (gene: E1)
Species: Homo sapiens
Database: Enrichr library Virus-Host PPI P-HIPSTer 2020
Set type: human proteins that interact, or are predicted to interact, with a virus or viral protein
Resource: http://phipster.org/

Genes (19):
ATM, BRCA1, CD8A, ELAVL1, GRB2, MDM2, NPM1, SIRT1, SQSTM1, SRC, STAT1, STAT3, TAP2, TERF1, TERF2, TK1, TRIM28, VCAM1, VCP
